Phenotype: regulation of fibroblast growth factor receptor signaling pathway
Species: Danio rerio
Database: ZFIN single-gene phenotypes, by affected structure or process
Description: Any process that modulates the frequency, rate or extent of fibroblast growth factor receptor signaling pathway activity.
Identifier: GO:0040036
Synonyms: regulation of FGF receptor signaling pathway; regulation of FGF receptor signalling pathway; regulation of FGFR signaling pathway
Parent terms: is a regulation of signal transduction; is a regulation of cellular response to growth factor stimulus
Regulates: regulates fibroblast growth factor receptor signaling pathway
Aspect: biological process

Genes whose perturbation gives this phenotype (4):
- nucleolin (nucleolin multifunctional protein): (decreased process quality) ncl<hi2078Tg/hi2078Tg> (AB/TU) ZDB-PUB-220629-7
- ptpro (protein tyrosine phosphatase receptor type O): (disrupted) AB + MO2-ptpro ZDB-PUB-130211-5
- meis1b (Meis homeobox 1 b): (disrupted) AB + MO1-meis1b ZDB-PUB-100910-18
- sdc2 (syndecan 2): (process quality) AB + MO5-sdc2 ZDB-PUB-130927-31
